SNAI2 (snail family transcriptional repressor 2)
Homo sapiens, ChEA3 tissue library, circulatory

Content: genes co-expressed with the factor in samples of this tissue

Co-expressed genes (300):
PRRX1, PCOLCE, OSMR, CLMP, ECM1, CD248, EPS8, PDGFRA, VASN, MXRA8, LURAP1L, COL6A1, COL1A2, B4GALT4, DENND2B, MRGPRF, SH2D4A, DIPK1A, HSPB6, SERPINF1, EHBP1, PRR16, SERPING1, MSX2, PCDHGC3,
OLFML3, HDDC2, NID2, IL1R1, SGPP1, COL6A2, LPAR1, LARP6, LGALS3BP, CCDC80, RMDN1, HEPH, IRS1, STS, CCDC89, TMEM119, ANKRD13A, COL1A1, PPP3CB, DTWD1, CYTH3, RNF112, SPRED2, CXCL12, CMKLR2,
CYGB, TEAD1, ADAMTS1, SMIM10, ITGBL1, CREB3L1, COPZ2, RAB31, ADAMTS2, MYO1B, ALDH3B1, THY1, ACOX2, MAP9, ALDH1L2, YAP1, CCBE1, GLT8D2, UMAD1, LMO4, BACE1, C1S, RAB7B, PCDHGA12, MDFIC,
DDR2, MOXD1, COL3A1, PIANP, COL6A3, C1R, MEIS3, MAP1A, FAIM2, SOCS5, ADD3, PRKG1, C14orf132, NT5C1B, ASPH, CORO2B, IGFBP6, SMIM10L2B, ZHX3, CCDC136, ZCCHC24, VGLL3, ADH5, PCYOX1, STAMBPL1,
BAG2, SLC13A3, ADH1A, HGF, RTL9, RAD23B, NR3C1, C22orf46P, PODN, NDFIP2, SMIM14, FZD7, TPBG, B3GNT9, BICC1, AKR1C1, SPIN3, TCF21, PKDCC, VSIR, LHFPL6, CTBS, NFIX, DCN, PID1,
PXK, CALD1, SDC2, SLC4A4, CLEC11A, SLIT3, TEAD3, APPL2, NFE2, DEPTOR, FBN1, OSR1, ARRDC4, HDHD2, PRKCA, LAMC1, NIPAL2, EBF3, LINC02881, PTPRQ, PTGES, NEK7, SH3KBP1, AC098614.2, PROS1,
KRABD1, SNTB1, RAB3IL1, PLPP3, RECK, FRMPD4, TUSC3, ANGPTL2, FAM8A1, BEND6, LIMA1, GRAMD2B, FAS, CCDC8, ARHGAP20, AKT2, SFRP1, MAPK10, TSHZ3, CYBRD1, ELOVL3, GLIS3, MR1, PRCD, NUDT12,
RARG, TSEN15, GSC, GIP, ATP6V1G2, PDE1A, ISLR, FAM3C, NT5C2, AZI2, UST, HSPA12A, SLC16A2, RPS23P3, PPIEL, MACROH2A2, SVEP1, KIFAP3, ANGPT1, LMO7, CRABP2, LGR4, GGTLC4P, RNLS, TBX2,
CD68, SEMA3C, MYH13, ZKSCAN7, ARNT2, SLC39A6, BMI1, CFAP300, PDGFRB, NFASC, TMEM198, FKBP9, TTC8, MDGA1, C20orf141, DYNLL2, EBF2, FSTL1, SGCE, RAP2CP1, ZNF558, MAP6, SERP2, GATA4, INHA,
RP11-301M17.1, CTF1, THBS2, PCBP3, SLC35B3, TMEM200B, ARL1, MBOAT2, HEG1, ARHGEF40, SEC16B, ALDH9A1, SERTAD2, SOD3, SERPINI1, SLC1A1, STAM, SCFD1, MRAS, JRKL, RHBDD1, OLFML2B, NGF, CEBPD, WNT5A,
C1orf198, ATP6V1B1, AVPI1, PLEKHA4, LRRN4CL, PCDH18, KDELR3, HIF1A, MXRA7, VDR, PGRMC2, CPZ, ZNF334, MFF, STRADB, AP3S2, LZTS1, HFE, KAZALD1, DOK5, PRRT4, TSKS, GNG10, ACOT12, HPD,
RAB23, NPTN, AMMECR1, LRRC17, BMS1P3, C1GALT1, TIMP1, HHIPL2, CLIP4, PAMR1, MSC, COL5A2, RP11-266L9.6, GPR176, TRPA1, JDP2, OLFML1, PTGFR, SLC22A15, CEMIP, CD44, SECTM1, ADH1C, SOWAHC, GPC1
